Gene list: GOBP_POSITIVE_REGULATION_OF_PROTEIN_ACETYLATION
Species: Mus musculus
Database: MSigDB 2026.2.Mm, GO biological process
Description: positive regulation of protein acetylation
Exact source: GO:1901985

Members (10):
- Cep295 (centrosomal protein 295)
- Dip2b (disco interacting protein 2 homolog B)
- Nfe2 (nuclear factor, erythroid derived 2)
- Pml (promyelocytic leukemia)
- Dip2a (disco interacting protein 2 homolog A)
- Ep300 (E1A binding protein p300)
- Arid5a (AT-rich interaction domain 5A)
- Xbp1 (X-box binding protein 1)
- Bmal1 (basic helix-loop-helix ARNT like 1)
- Kat5 (K(lysine) acetyltransferase 5)
